Organism: Homo sapiens
Source: TFLink, small- and large-scale evidence (part 1 of 5)

Targets (16090):
A1BG, A1CF, A2M, A2ML1, A3GALT2, A4GALT, A4GNT, AAAS, AACS, AADACL2, AADACL4, AADAT, AAGAB, AAK1, AAMDC, AAMP, AANAT, AAR2, AARD, AARS1, AARS2, AARSD1, AASDH, AASDHPPT, AASS,
AATF, ABAT, ABCA1, ABCA10, ABCA12, ABCA13, ABCA2, ABCA3, ABCA4, ABCA5, ABCA7, ABCA8, ABCB1, ABCB10, ABCB4, ABCB6, ABCB7, ABCB8, ABCB9, ABCC1, ABCC10, ABCC11, ABCC12, ABCC2, ABCC3,
ABCC4, ABCC5, ABCC6, ABCC8, ABCC9, ABCD1, ABCD2, ABCD3, ABCD4, ABCE1, ABCF1, ABCF2, ABCF3, ABCG1, ABCG2, ABCG4, ABCG8, ABHD1, ABHD10, ABHD11, ABHD12, ABHD12B, ABHD13, ABHD14A, ABHD14A-ACY1,
ABHD14B, ABHD15, ABHD16A, ABHD17A, ABHD17B, ABHD17C, ABHD18, ABHD2, ABHD3, ABHD4, ABHD5, ABHD6, ABHD8, ABI1, ABI2, ABI3, ABI3BP, ABITRAM, ABL1, ABL2, ABLIM1, ABLIM2, ABLIM3, ABR, ABRACL,
ABRAXAS1, ABRAXAS2, ABT1, ABTB1, ABTB2, ABTB3, ACAA1, ACAA2, ACACA, ACACB, ACAD10, ACAD11, ACAD8, ACAD9, ACADL, ACADM, ACADS, ACADSB, ACADVL, ACAN, ACAP1, ACAP2, ACAP3, ACAT1, ACAT2,
ACBD3, ACBD4, ACBD5, ACBD6, ACBD7, ACCS, ACCSL, ACD, ACE, ACE2, ACER1, ACER2, ACER3, ACHE, ACIN1, ACKR2, ACKR3, ACLY, ACO1, ACO2, ACOT1, ACOT11, ACOT12, ACOT13, ACOT2,
ACOT4, ACOT6, ACOT7, ACOT8, ACOT9, ACOX1, ACOX2, ACOX3, ACOXL, ACP1, ACP2, ACP3, ACP6, ACP7, ACRBP, ACSBG1, ACSBG2, ACSF2, ACSF3, ACSL1, ACSL3, ACSL4, ACSL5, ACSL6, ACSM1,
ACSM3, ACSM4, ACSM5, ACSM6, ACSS1, ACSS2, ACSS3, ACTA1, ACTA2, ACTB, ACTG1, ACTL6A, ACTL6B, ACTL7B, ACTL9, ACTMAP, ACTN1, ACTN2, ACTN3, ACTN4, ACTR10, ACTR1A, ACTR1B, ACTR2, ACTR3,
ACTR3B, ACTR3C, ACTR5, ACTR6, ACTR8, ACTRT3, ACVR1, ACVR1B, ACVR1C, ACVR2A, ACVR2B, ACVRL1, ACY1, ACY3, ACYP1, ACYP2, ADA, ADA2, ADAD2, ADAM10, ADAM11, ADAM12, ADAM15, ADAM17, ADAM19,
ADAM22, ADAM23, ADAM29, ADAM32, ADAM8, ADAM9, ADAMTS1, ADAMTS10, ADAMTS12, ADAMTS14, ADAMTS15, ADAMTS17, ADAMTS18, ADAMTS19, ADAMTS2, ADAMTS20, ADAMTS3, ADAMTS4, ADAMTS5, ADAMTS6, ADAMTS7, ADAMTS9, ADAMTSL1, ADAMTSL2, ADAMTSL3,
ADAMTSL4, ADAMTSL5, ADAP1, ADAP2, ADAR, ADARB1, ADARB2, ADAT1, ADAT2, ADAT3, ADCK1, ADCK2, ADCK5, ADCY1, ADCY3, ADCY4, ADCY5, ADCY6, ADCY7, ADCY8, ADCY9, ADCYAP1, ADCYAP1R1, ADD1, ADD2,
ADD3, ADGB, ADGRA1, ADGRA2, ADGRA3, ADGRB1, ADGRB2, ADGRB3, ADGRD1, ADGRE1, ADGRE2, ADGRE3, ADGRE5, ADGRF3, ADGRG1, ADGRG2, ADGRG3, ADGRG4, ADGRG5, ADGRG6, ADGRG7, ADGRL1, ADGRL2, ADGRL3, ADGRL4,
ADGRV1, ADH1C, ADH4, ADH5, ADH6, ADH7, ADHFE1, ADI1, ADIPOQ, ADIPOR1, ADIPOR2, ADIRF, ADISSP, ADK, ADM, ADM2, ADNP, ADNP2, ADO, ADORA1, ADORA2A, ADORA2B, ADORA3, ADPGK, ADPRH,
ADPRHL1, ADPRM, ADPRS, ADRA1A, ADRA1B, ADRA1D, ADRA2A, ADRA2B, ADRA2C, ADRB1, ADRB2, ADRM1, ADSL, ADSS1, ADSS2, ADTRP, AEBP1, AEBP2, AEN, AFAP1, AFAP1L1, AFAP1L2, AFDN, AFF1, AFF2,
AFF3, AFF4, AFG1L, AFG2A, AFG2B, AFG3L2, AFM, AFMID, AFP, AFTPH, AGA, AGAP1, AGAP2, AGAP3, AGAP5, AGBL1, AGBL2, AGBL3, AGBL4, AGBL5, AGER, AGFG1, AGFG2, AGGF1, AGK,
AGL, AGMAT, AGMO, AGO1, AGO2, AGO3, AGO4, AGPAT1, AGPAT2, AGPAT3, AGPAT4, AGPAT5, AGPS, AGR2, AGRN, AGTPBP1, AGTR1, AGTRAP, AGXT, AHCTF1, AHCY, AHCYL1, AHCYL2, AHDC1, AHI1,
AHNAK, AHNAK2, AHR, AHRR, AHSA1, AHSA2P, AIDA, AIF1L, AIFM1, AIFM2, AIFM3, AIG1, AIM2, AIMP1, AIMP2, AIP, AIPL1, AIRE, AIRIM, AJAP1, AJUBA, AK1, AK2, AK3, AK4,
AK5, AK6, AK7, AK8, AK9, AKAIN1, AKAP1, AKAP10, AKAP11, AKAP12, AKAP13, AKAP14, AKAP17A, AKAP19, AKAP3, AKAP5, AKAP6, AKAP7, AKAP8, AKAP8L, AKAP9, AKIP1, AKIRIN1, AKIRIN2, AKNA,
AKNAD1, AKR1A1, AKR1B1, AKR1C3, AKR1D1, AKR1E2, AKR7A2, AKT1, AKT1S1, AKT2, AKT3, AKTIP, ALAD, ALAS1, ALAS2, ALCAM, ALDH16A1, ALDH18A1, ALDH1A1, ALDH1A2, ALDH1A3, ALDH1B1, ALDH1L1, ALDH1L2, ALDH2,
ALDH3A1, ALDH3A2, ALDH3B1, ALDH3B2, ALDH4A1, ALDH5A1, ALDH6A1, ALDH7A1, ALDH9A1, ALDOA, ALDOC, ALG1, ALG10, ALG10B, ALG11, ALG12, ALG13, ALG14, ALG2, ALG3, ALG5, ALG6, ALG8, ALG9, ALK,
ALKAL2, ALKBH1, ALKBH2, ALKBH3, ALKBH4, ALKBH5, ALKBH6, ALKBH7, ALKBH8, ALMS1, ALOX12, ALOX12B, ALOX15, ALOX5, ALOX5AP, ALOXE3, ALPK1, ALPK3, ALPL, ALPP, ALS2, ALS2CL, ALX1, ALX4, ALYREF,
AMACR, AMBP, AMBRA1, AMD1, AMDHD1, AMDHD2, AMER1, AMER2, AMER3, AMFR, AMH, AMIGO1, AMIGO2, AMIGO3, AMMECR1, AMMECR1L, AMN, AMN1, AMOT, AMOTL1, AMOTL2, AMPD1, AMPD2, AMPD3, AMPH,
AMZ1, AMZ2, ANAPC1, ANAPC10, ANAPC11, ANAPC13, ANAPC15, ANAPC16, ANAPC2, ANAPC4, ANAPC5, ANAPC7, ANG, ANGEL1, ANGEL2, ANGPT1, ANGPT2, ANGPTL1, ANGPTL2, ANGPTL4, ANGPTL6, ANK1, ANK2, ANK3, ANKAR,
ANKDD1A, ANKDD1B, ANKEF1, ANKFN1, ANKFY1, ANKH, ANKHD1, ANKHD1-EIF4EBP3, ANKIB1, ANKLE1, ANKLE2, ANKMY1, ANKMY2, ANKRA2, ANKRD1, ANKRD10, ANKRD11, ANKRD12, ANKRD13A, ANKRD13B, ANKRD13C, ANKRD13C-DT, ANKRD13D, ANKRD16, ANKRD17,
ANKRD18A, ANKRD18B, ANKRD2, ANKRD20A1, ANKRD20A2P, ANKRD20A3P, ANKRD20A4P, ANKRD20A8P, ANKRD22, ANKRD23, ANKRD24, ANKRD26, ANKRD27, ANKRD28, ANKRD29, ANKRD30BL, ANKRD31, ANKRD33B, ANKRD34A, ANKRD34B, ANKRD35, ANKRD36, ANKRD36B, ANKRD36C, ANKRD37,
ANKRD39, ANKRD40, ANKRD40CL, ANKRD42, ANKRD44, ANKRD45, ANKRD46, ANKRD49, ANKRD50, ANKRD52, ANKRD53, ANKRD54, ANKRD55, ANKRD6, ANKRD62, ANKRD63, ANKRD7, ANKRD9, ANKS1A, ANKS1B, ANKS3, ANKS6, ANKUB1, ANKZF1, ANLN,
ANO1, ANO10, ANO2, ANO3, ANO4, ANO5, ANO6, ANO7, ANO8, ANO9, ANOS1, ANP32A, ANP32B, ANP32E, ANPEP, ANTKMT, ANTXR1, ANTXR2, ANTXRL, ANXA1, ANXA11, ANXA13, ANXA2, ANXA2R, ANXA3,
ANXA4, ANXA5, ANXA6, ANXA7, ANXA8, ANXA8L1, ANXA9, AOC1, AOC2, AOPEP, AOX1, AP1AR, AP1B1, AP1G1, AP1G2, AP1M1, AP1M2, AP1S1, AP1S2, AP1S3, AP2A1, AP2A2, AP2B1, AP2M1, AP2S1,
AP3B1, AP3B2, AP3D1, AP3M1, AP3M2, AP3S1, AP3S2, AP4B1, AP4E1, AP4M1, AP4S1, AP5B1, AP5M1, AP5S1, AP5Z1, APAF1, APBA1, APBA2, APBA3, APBB1, APBB1IP, APBB2, APBB3, APC, APC2,
APCDD1, APCDD1L, APCS, APEH, APEX1, APEX2, APH1A, APH1B, API5, APIP, APLF, APLN, APLNR, APLP1, APLP2, APMAP, APOA4, APOB, APOBEC3B, APOBEC3C, APOBEC3D, APOBEC3G, APOC1, APOC3, APOD,
APOE, APOH, APOL2, APOL3, APOLD1, APOM, APOO, APOOL, APP, APPBP2, APPL1, APPL2, APRT, APTX, AQP1, AQP10, AQP11, AQP3, AQP4, AQP5, AQP6, AQP7, AQP8, AQP9, AQR,
AR, ARAF, ARAP1, ARAP2, ARAP3, ARB2A, ARC, ARCN1, AREG, AREL1, ARF1, ARF3, ARF4, ARF5, ARF6, ARFGAP1, ARFGAP2, ARFGAP3, ARFGEF1, ARFGEF2, ARFGEF3, ARFIP1, ARFIP2, ARFRP1, ARG2,
ARGFX, ARGLU1, ARHGAP1, ARHGAP10, ARHGAP11A, ARHGAP11B, ARHGAP12, ARHGAP15, ARHGAP17, ARHGAP18, ARHGAP19, ARHGAP20, ARHGAP21, ARHGAP22, ARHGAP23, ARHGAP24, ARHGAP25, ARHGAP26, ARHGAP27, ARHGAP28, ARHGAP29, ARHGAP31, ARHGAP32, ARHGAP33, ARHGAP35,
ARHGAP36, ARHGAP39, ARHGAP4, ARHGAP40, ARHGAP42, ARHGAP44, ARHGAP45, ARHGAP5, ARHGAP6, ARHGAP8, ARHGAP9, ARHGDIA, ARHGDIB, ARHGDIG, ARHGEF1, ARHGEF10, ARHGEF10L, ARHGEF11, ARHGEF12, ARHGEF15, ARHGEF16, ARHGEF17, ARHGEF18, ARHGEF19, ARHGEF2,
ARHGEF25, ARHGEF26, ARHGEF28, ARHGEF3, ARHGEF33, ARHGEF35, ARHGEF37, ARHGEF38, ARHGEF39, ARHGEF4, ARHGEF40, ARHGEF6, ARHGEF7, ARHGEF9, ARID1A, ARID1B, ARID2, ARID3A, ARID3B, ARID3C, ARID4A, ARID4B, ARID5A, ARID5B, ARIH1,
ARIH2, ARIH2OS, ARK2C, ARK2N, ARL1, ARL10, ARL11, ARL13A, ARL13B, ARL14, ARL14EP, ARL14EPL, ARL15, ARL16, ARL17A, ARL2, ARL2-SNX15, ARL2BP, ARL3, ARL4A, ARL4C, ARL4D, ARL5A, ARL5B, ARL6,
ARL6IP1, ARL6IP4, ARL6IP5, ARL6IP6, ARL8A, ARL8B, ARLN, ARMC1, ARMC10, ARMC2, ARMC3, ARMC5, ARMC6, ARMC7, ARMC8, ARMC9, ARMCX1, ARMCX2, ARMCX3, ARMCX4, ARMCX5, ARMCX6, ARMH1, ARMH3, ARMH4,
ARNT, ARNT2, ARPC1A, ARPC1B, ARPC2, ARPC3, ARPC4, ARPC4-TTLL3, ARPC5, ARPC5L, ARPIN, ARPIN-AP3S2, ARPP19, ARPP21, ARRB1, ARRB2, ARRDC1, ARRDC2, ARRDC3, ARRDC4, ARSA, ARSB, ARSD, ARSF, ARSG,
ARSI, ARSJ, ARSK, ARSL, ART4, ART5, ARTN, ARV1, ARVCF, ARX, AS3MT, ASAH1, ASAH2, ASAH2B, ASAP1, ASAP2, ASAP3, ASB1, ASB10, ASB11, ASB13, ASB15, ASB2, ASB3, ASB5,
ASB6, ASB7, ASB8, ASB9, ASCC1, ASCC2, ASCC3, ASCL1, ASCL2, ASCL5, ASDURF, ASF1A, ASF1B, ASGR1, ASH1L, ASH2L, ASIC1, ASIC2, ASIC3, ASIC5, ASL, ASMTL, ASNS, ASNSD1, ASPG,
ASPH, ASPHD1, ASPHD2, ASPM, ASPNAT, ASPRV1, ASPSCR1, ASRGL1, ASS1, ASTE1, ASTL, ASTN1, ASTN2, ASXL1, ASXL2, ASXL3, ASZ1, ATAD1, ATAD2, ATAD2B, ATAD3A, ATAD3B, ATAD5, ATAT1, ATE1,
ATF1, ATF2, ATF3, ATF4, ATF5, ATF6, ATF6B, ATF7, ATF7-NPFF, ATF7IP, ATF7IP2, ATG10, ATG101, ATG12, ATG13, ATG14, ATG16L1, ATG16L2, ATG2A, ATG2B, ATG3, ATG4A, ATG4B, ATG4C, ATG4D,
ATG5, ATG7, ATG9A, ATG9B, ATIC, ATL1, ATL2, ATL3, ATM, ATMIN, ATN1, ATOH1, ATOH8, ATOSA, ATOSB, ATOX1, ATP10A, ATP10B, ATP10D, ATP11A, ATP11B, ATP11C, ATP12A, ATP13A1, ATP13A2,
ATP13A3, ATP13A4, ATP13A5, ATP1A1, ATP1A2, ATP1A3, ATP1B1, ATP1B2, ATP1B3, ATP1B4, ATP23, ATP2A1, ATP2A2, ATP2A3, ATP2B1, ATP2B2, ATP2B3, ATP2B4, ATP2C1, ATP2C2, ATP5F1A, ATP5F1B, ATP5F1C, ATP5F1D, ATP5F1E,
ATP5IF1, ATP5MC1, ATP5MC2, ATP5MC3, ATP5ME, ATP5MF, ATP5MF-PTCD1, ATP5MG, ATP5MJ, ATP5MK, ATP5PB, ATP5PD, ATP5PF, ATP5PO, ATP6AP1, ATP6AP1L, ATP6AP2, ATP6V0A1, ATP6V0A2, ATP6V0A4, ATP6V0B, ATP6V0C, ATP6V0D1, ATP6V0D2, ATP6V0E1,
ATP6V0E2, ATP6V1A, ATP6V1B2, ATP6V1C1, ATP6V1C2, ATP6V1D, ATP6V1E1, ATP6V1E2, ATP6V1F, ATP6V1G1, ATP6V1G2, ATP6V1G2-DDX39B, ATP6V1H, ATP7A, ATP7B, ATP8A1, ATP8A2, ATP8B1, ATP8B2, ATP8B3, ATP8B4, ATP9A, ATP9B, ATPAF1, ATPAF2,
ATPSCKMT, ATR, ATRAID, ATRIP, ATRN, ATRNL1, ATRX, ATXN1, ATXN10, ATXN1L, ATXN2, ATXN2L, ATXN3, ATXN7, ATXN7L1, ATXN7L2, ATXN7L3, ATXN7L3B, AUH, AUNIP, AUP1, AURKA, AURKAIP1, AURKB, AURKC,
AUTS2, AVEN, AVL9, AVPI1, AVPR1A, AVPR1B, AWAT2, AXDND1, AXIN1, AXIN2, AXL, AZGP1, AZI2, AZIN1, AZIN2, B2M, B3GALNT1, B3GALNT2, B3GALT4, B3GALT5, B3GALT6, B3GAT1, B3GAT2, B3GAT3, B3GLCT,
B3GNT2, B3GNT3, B3GNT4, B3GNT5, B3GNT8, B3GNT9, B4GALNT1, B4GALNT2, B4GALNT3, B4GALNT4, B4GALT1, B4GALT2, B4GALT3, B4GALT4, B4GALT5, B4GALT6, B4GALT7, B4GAT1, B9D1, B9D2, BAALC, BABAM1, BABAM2, BACE1, BACE2,
BACH1, BACH2, BAD, BAG1, BAG2, BAG3, BAG4, BAG5, BAG6, BAHCC1, BAHD1, BAIAP2, BAIAP2L1, BAIAP2L2, BAIAP3, BAK1, BAMBI, BANF1, BANK1, BANP, BAP1, BAP18, BARD1, BARHL1, BARHL2,
BARX1, BARX2, BASP1, BATF, BATF2, BATF3, BAX, BAZ1A, BAZ1B, BAZ2A, BAZ2B, BBC3, BBIP1, BBLN, BBOF1, BBOX1, BBS1, BBS10, BBS12, BBS2, BBS4, BBS5, BBS7, BBS9, BBX,
BCAM, BCAN, BCAP29, BCAP31, BCAR1, BCAR3, BCAS1, BCAS2, BCAS3, BCAS4, BCAT1, BCAT2, BCCIP, BCDIN3D, BCHE, BCKDHA, BCKDHB, BCKDK, BCL10, BCL11A, BCL11B, BCL2, BCL2A1, BCL2L1, BCL2L11,
BCL2L12, BCL2L13, BCL2L14, BCL2L2, BCL3, BCL6, BCL6B, BCL7A, BCL7B, BCL7C, BCL9, BCL9L, BCLAF1, BCO1, BCOR, BCORL1, BCR, BCS1L, BDH1, BDH2, BDKRB1, BDKRB2, BDNF, BDP1, BEAN1,
BECN1, BECN2, BEGAIN, BEND3, BEND4, BEND5, BEND6, BEND7, BEST1, BEST2, BEST3, BEST4, BET1, BET1L, BEX1, BEX2, BEX3, BEX4, BEX5, BFAR, BFSP1, BFSP2, BGLAP, BHLHA15, BHLHA9,
BHLHE23, BHLHE40, BHLHE41, BHMT, BHMT2, BICC1, BICD1, BICD2, BICDL1, BICDL2, BICRA, BICRAL, BID, BIK, BIN1, BIN2, BIN3, BIRC2, BIRC3, BIRC5, BIRC6, BIVM, BIVM-ERCC5, BKGD, BLACE,
BLCAP, BLID, BLK, BLM, BLMH, BLNK, BLOC1S1, BLOC1S2, BLOC1S3, BLOC1S4, BLOC1S5, BLOC1S5-TXNDC5, BLOC1S6, BLTP1, BLTP2, BLTP3A, BLTP3B, BLVRA, BLVRB, BLZF1, BMAL1, BMAL2, BMERB1, BMF, BMI1,
BMP1, BMP2, BMP2K, BMP3, BMP4, BMP5, BMP6, BMP7, BMP8A, BMP8B, BMPER, BMPR1A, BMPR1B, BMPR2, BMS1, BNC1, BNC2, BNIP1, BNIP2, BNIP3, BNIP3L, BNIPL, BOC, BOD1, BOD1L1,
BOD1L2, BOK, BOLA1, BOLA3, BOP1, BORA, BORCS5, BORCS6, BORCS7, BORCS7-ASMT, BORCS8, BPGM, BPHL, BPI, BPIFA2, BPIFB1, BPIFB4, BPNT1, BPNT2, BPTF, BRAF, BRAP, BRAT1, BRCA1, BRCA2,
BRCC3, BRD1, BRD10, BRD2, BRD3, BRD3OS, BRD4, BRD7, BRD8, BRD9, BRF1, BRF2, BRI3, BRI3BP, BRICD5, BRINP1, BRINP2, BRINP3, BRIP1, BRIX1, BRK1, BRME1, BRMS1, BRMS1L, BROX,
BRPF1, BRPF3, BRSK1, BRSK2, BRWD1, BRWD3, BSCL2, BSDC1, BSG, BSN, BSPRY, BST1, BST2, BSX, BTAF1, BTBD1, BTBD10, BTBD19, BTBD2, BTBD3, BTBD6, BTBD7, BTBD8, BTBD9, BTC,
BTD, BTF3, BTF3L4, BTG1, BTG2, BTG3, BTG4, BTK, BTN2A1, BTN2A2, BTN3A1, BTN3A2, BTN3A3, BTNL9, BTRC, BUB1, BUB1B, BUB3, BUD13, BUD23, BUD31, BYSL, BZW1, BZW2, C10orf105,
C10orf143, C10orf53, C10orf55, C10orf67, C10orf90, C11orf24, C11orf52, C11orf65, C11orf68, C11orf71, C11orf87, C11orf91, C11orf96, C11orf97, C11orf98, C12orf42, C12orf43, C12orf56, C12orf57, C12orf60, C12orf76, C13orf46, C14orf119, C14orf132, C14orf180,
C14orf39, C14orf93, C15orf40, C15orf61, C15orf62, C16orf46, C16orf54, C16orf78, C16orf86, C16orf89, C16orf95, C17orf100, C17orf107, C17orf113, C17orf58, C17orf67, C17orf75, C18orf21, C18orf32, C18orf54, C19orf12, C19orf25, C19orf33, C19orf38, C19orf44,
C19orf47, C19orf48P, C19orf53, C19orf73, C19orf81, C1D, C1GALT1, C1GALT1C1, C1GALT1C1L, C1orf105, C1orf115, C1orf116, C1orf122, C1orf159, C1orf162, C1orf167, C1orf174, C1orf185, C1orf198, C1orf21, C1orf210, C1orf216, C1orf35, C1orf50, C1orf52,
C1orf53, C1orf54, C1orf56, C1orf74, C1orf94, C1QA, C1QBP, C1QL1, C1QL2, C1QL3, C1QL4, C1QTNF1, C1QTNF12, C1QTNF2, C1QTNF3, C1QTNF4, C1QTNF6, C1QTNF7, C1QTNF9B, C1R, C1RL, C1S, C2, C20orf144, C20orf204,
C20orf96, C21orf58, C21orf91, C22orf23, C22orf31, C22orf39, C22orf46P, C2CD2, C2CD2L, C2CD3, C2CD4A, C2CD4B, C2CD4C, C2CD5, C2orf15, C2orf42, C2orf68, C2orf69, C2orf72, C2orf76, C2orf81, C2orf92, C3, C3orf18, C3orf22,
C3orf38, C3orf49, C3orf52, C3orf62, C3orf70, C3orf80, C3orf85, C3orf86P, C4BPA, C4orf33, C4orf36, C4orf46, C4orf50, C4orf51, C4orf54, C5, C5AR1, C5orf15, C5orf22, C5orf24, C5orf34, C5orf46, C5orf47, C5orf52, C5orf58,
C5orf63, C6orf118, C6orf120, C6orf132, C6orf136, C6orf141, C6orf47, C6orf52, C6orf58, C6orf62, C6orf89, C7orf25, C7orf33, C7orf57, C8G, C8orf33, C8orf34, C8orf44, C8orf48, C8orf58, C8orf74, C8orf76, C8orf82, C8orf88, C9,
C9orf152, C9orf40, C9orf43, C9orf50, C9orf72, C9orf78, C9orf85, CA1, CA11, CA12, CA13, CA14, CA2, CA3, CA4, CA5A, CA5B, CA7, CA8, CA9, CAAP1, CAB39, CAB39L, CABCOCO1, CABIN1,
CABLES1, CABLES2, CABP1, CABP7, CABYR, CACFD1, CACHD1, CACNA1A, CACNA1C, CACNA1D, CACNA1E, CACNA1G, CACNA1H, CACNA1I, CACNA1S, CACNA2D1, CACNA2D2, CACNA2D3, CACNA2D4, CACNB1, CACNB2, CACNB3, CACNB4, CACNG2, CACNG3,
CACNG4, CACNG5, CACNG6, CACNG7, CACNG8, CACTIN, CACUL1, CACYBP, CAD, CADM1, CADM2, CADM4, CADPS, CADPS2, CAGE1, CALB1, CALB2, CALCA, CALCB, CALCOCO1, CALCOCO2, CALCR, CALCRL, CALD1, CALHM2,
CALHM3, CALHM4, CALHM6, CALM1, CALM2, CALM3, CALML3, CALML4, CALML5, CALML6, CALN1, CALR, CALR3, CALU, CALY, CAMK1, CAMK1D, CAMK1G, CAMK2A, CAMK2B, CAMK2D, CAMK2G, CAMK2N1, CAMK2N2, CAMK4,
CAMKK1, CAMKK2, CAMKMT, CAMKV, CAMLG, CAMP, CAMSAP1, CAMSAP2, CAMSAP3, CAMTA1, CAMTA2, CAND1, CAND2, CANT1, CANX, CAP1, CAP2, CAPG, CAPN1, CAPN10, CAPN11, CAPN12, CAPN13, CAPN14, CAPN15,
CAPN2, CAPN3, CAPN5, CAPN6, CAPN7, CAPN8, CAPN9, CAPNS1, CAPRIN1, CAPRIN2, CAPS, CAPS2, CAPZA1, CAPZA2, CAPZB, CARD10, CARD11, CARD14, CARD16, CARD19, CARD8, CARD9, CARF, CARHSP1, CARINH,
CARM1, CARMIL1, CARMIL2, CARMIL3, CARNMT1, CARNS1, CARS1, CARS2, CASC3, CASD1, CASK, CASKIN1, CASKIN2, CASP10, CASP14, CASP2, CASP3, CASP4, CASP6, CASP7, CASP8, CASP9, CASQ2, CASR, CASS4,
CAST, CASTOR1, CASTOR2, CASTOR3P, CASZ1, CAT, CATIP, CATSPER1, CATSPER2, CATSPERD, CATSPERE, CATSPERG, CATSPERQ, CATSPERT, CATSPERZ, CAV1, CAV2, CAVIN1, CAVIN2, CAVIN3, CAVIN4, CBARP, CBFA2T2, CBFA2T3, CBFB,
CBL, CBLB, CBLC, CBLL1, CBLN1, CBLN2, CBLN3, CBLN4, CBR1, CBR3, CBR4, CBS, CBX1, CBX2, CBX3, CBX4, CBX5, CBX6, CBX7, CBX8, CBY1, CBY3, CC2D1A, CC2D1B, CC2D2A,
CC2D2B, CCAR1, CCAR2, CCBE1, CCDC102A, CCDC102B, CCDC106, CCDC107, CCDC110, CCDC112, CCDC117, CCDC12, CCDC120, CCDC121, CCDC122, CCDC124, CCDC125, CCDC126, CCDC127, CCDC13, CCDC134, CCDC136, CCDC137, CCDC138, CCDC14,
CCDC140, CCDC141, CCDC142, CCDC144A, CCDC144NL, CCDC146, CCDC148, CCDC149, CCDC15, CCDC150, CCDC152, CCDC157, CCDC158, CCDC159, CCDC160, CCDC163, CCDC166, CCDC167, CCDC169, CCDC170, CCDC171, CCDC172, CCDC174, CCDC175, CCDC177,
CCDC178, CCDC18, CCDC180, CCDC181, CCDC183, CCDC184, CCDC185, CCDC186, CCDC188, CCDC191, CCDC192, CCDC194, CCDC196, CCDC197, CCDC198, CCDC200, CCDC22, CCDC24, CCDC25, CCDC28A, CCDC28A-AS1, CCDC28B, CCDC3, CCDC30, CCDC32,
CCDC33, CCDC34, CCDC38, CCDC39, CCDC40, CCDC42, CCDC43, CCDC47, CCDC50, CCDC51, CCDC54, CCDC57, CCDC59, CCDC6, CCDC60, CCDC61, CCDC62, CCDC63, CCDC66, CCDC68, CCDC69, CCDC7, CCDC70, CCDC71, CCDC71L,
CCDC73, CCDC74A, CCDC74B, CCDC77, CCDC78, CCDC8, CCDC80, CCDC82, CCDC83, CCDC85A, CCDC85B, CCDC85C, CCDC86, CCDC87, CCDC88A, CCDC88B, CCDC88C, CCDC89, CCDC9, CCDC90B, CCDC91, CCDC92, CCDC93, CCDC97, CCDC9B,
CCER1, CCER2, CCHCR1, CCIN, CCK, CCKAR, CCKBR, CCL17, CCL2, CCL24, CCL27, CCL3, CCL4, CCL4L1, CCM2, CCM2L, CCN1, CCN2, CCN3, CCN5, CCNA1, CCNA2, CCNB1, CCNB1IP1, CCNB2,
CCNB3, CCNC, CCND1, CCND2, CCND3, CCNDBP1, CCNE1, CCNE2, CCNF, CCNG1, CCNG2, CCNH, CCNI, CCNI2, CCNJ, CCNJL, CCNK, CCNL1, CCNL2, CCNO, CCNP, CCNQ, CCNT1, CCNT2, CCNY,
CCNYL1, CCP110, CCPG1, CCR10, CCR7, CCRL2, CCS, CCSAP, CCSER1, CCSER2, CCT2, CCT3, CCT4, CCT5, CCT6A, CCT6B, CCT7, CCT8, CCZ1, CCZ1B, CD109, CD14, CD151, CD163, CD163L1,
CD164, CD164L2, CD177, CD180, CD19, CD1C, CD1D, CD200, CD22, CD24, CD247, CD248, CD274, CD276, CD2AP, CD2BP2, CD300LB, CD300LD, CD300LG, CD302, CD320, CD33, CD34, CD37, CD3E,
CD3G, CD4, CD40, CD44, CD46, CD47, CD5, CD53, CD55, CD58, CD59, CD6, CD63, CD68, CD69, CD70, CD72, CD74, CD79B, CD80, CD81, CD82, CD83, CD86, CD8A,
CD9, CD96, CD99, CD99L2, CDA, CDADC1, CDAN1, CDC123, CDC14A, CDC14B, CDC16, CDC20, CDC20B, CDC23, CDC25A, CDC25B, CDC25C, CDC26, CDC27, CDC34, CDC37, CDC37L1, CDC40, CDC42, CDC42BPA,
CDC42BPB, CDC42BPG, CDC42EP1, CDC42EP2, CDC42EP3, CDC42EP4, CDC42SE1, CDC42SE2, CDC45, CDC50A, CDC50B, CDC5L, CDC6, CDC7, CDC73, CDCA2, CDCA3, CDCA4, CDCA5, CDCA7, CDCA7L, CDCA8, CDCP1, CDCP2, CDH1,
CDH11, CDH12, CDH13, CDH15, CDH16, CDH18, CDH2, CDH20, CDH22, CDH23, CDH24, CDH26, CDH3, CDH4, CDH5, CDH7, CDH8, CDHR1, CDHR2, CDHR3, CDHR4, CDIN1, CDIP1, CDIPT, CDK1,
CDK10, CDK11A, CDK11B, CDK12, CDK13, CDK14, CDK16, CDK17, CDK18, CDK19, CDK2, CDK20, CDK2AP1, CDK2AP2, CDK3, CDK4, CDK5, CDK5R1, CDK5R2, CDK5RAP1, CDK5RAP2, CDK5RAP3, CDK6, CDK7, CDK8,
CDK9, CDKAL1, CDKL1, CDKL2, CDKL3, CDKL4, CDKL5, CDKN1A, CDKN1B, CDKN1C, CDKN2A, CDKN2AIP, CDKN2B, CDKN2C, CDKN2D, CDKN3, CDNF, CDO1, CDON, CDPF1, CDR2, CDR2L, CDRT15, CDS1, CDS2,
CDT1, CDV3, CDYL, CDYL2, CEACAM1, CEACAM16, CEACAM18, CEACAM19, CEACAM21, CEACAM3, CEACAM6, CEACAM7, CEACAM8, CEBPA, CEBPB, CEBPD, CEBPE, CEBPG, CEBPZ, CEBPZOS, CECR2, CELA1, CELA2A, CELA2B, CELF1,
CELF2, CELF3, CELF4, CELF5, CELF6, CELSR1, CELSR2, CELSR3, CEMIP, CEMIP2, CEMP1, CENATAC, CEND1, CENPA, CENPB, CENPBD1P, CENPC, CENPE, CENPF, CENPH, CENPI, CENPK, CENPL, CENPM, CENPN,
CENPO, CENPP, CENPQ, CENPS, CENPS-CORT, CENPT, CENPU, CENPV, CENPW, CENPX, CEP104, CEP112, CEP120, CEP126, CEP128, CEP131, CEP135, CEP15, CEP152, CEP162, CEP164, CEP170, CEP170B, CEP19, CEP192,
CEP20, CEP250, CEP290, CEP295, CEP295NL, CEP350, CEP41, CEP43, CEP44, CEP55, CEP57, CEP57L1, CEP63, CEP68, CEP70, CEP72, CEP76, CEP78, CEP83, CEP85, CEP85L, CEP89, CEP95, CEP97, CEPT1,
CERCAM, CERK, CERKL, CERS1, CERS2, CERS3, CERS4, CERS5, CERS6, CERT1, CES1, CES2, CES3, CES4A, CES5A, CETN2, CETN3, CETP, CFAP100, CFAP107, CFAP119, CFAP141, CFAP144, CFAP157, CFAP161,
CFAP184, CFAP20, CFAP206, CFAP20DC, CFAP210, CFAP221, CFAP251, CFAP263, CFAP276, CFAP298, CFAP298-TCP10L, CFAP299, CFAP300, CFAP36, CFAP410, CFAP418, CFAP43, CFAP44, CFAP45, CFAP46, CFAP47, CFAP52, CFAP53, CFAP54, CFAP57,
CFAP58, CFAP61, CFAP65, CFAP68, CFAP69, CFAP70, CFAP73, CFAP74, CFAP77, CFAP90, CFAP91, CFAP92, CFAP95, CFAP96, CFAP97, CFAP97D1, CFAP99, CFB, CFC1B, CFDP1, CFH, CFHR5, CFI, CFL1, CFL2,
CFLAR, CFTR, CGA, CGAS, CGB1, CGB2, CGB7, CGGBP1, CGN, CGNL1, CGREF1, CGRRF1, CH25H, CHAC1, CHAC2, CHAF1A, CHAF1B, CHAMP1, CHAT, CHCHD1, CHCHD10, CHCHD2, CHCHD3, CHCHD4, CHCHD5,
CHCHD6, CHCHD7, CHCT1, CHD1, CHD1L, CHD2, CHD3, CHD4, CHD5, CHD6, CHD7, CHD8, CHD9, CHDH, CHEK1, CHEK2, CHERP, CHFR, CHGA, CHGB, CHI3L1, CHI3L2, CHIA, CHIC1, CHIC2,
CHID1, CHIT1, CHKA, CHKB, CHKB-CPT1B, CHL1, CHLSN, CHM, CHML, CHMP1A, CHMP1B, CHMP2A, CHMP2B, CHMP3, CHMP4A, CHMP4B, CHMP4C, CHMP5, CHMP6, CHMP7, CHN1, CHN2, CHORDC1, CHP1, CHPF,
CHPF2, CHPT1, CHRAC1, CHRD, CHRDL1, CHRDL2, CHRM1, CHRM2, CHRM3, CHRNA1, CHRNA4, CHRNA5, CHRNA7, CHRNA9, CHRNB1, CHRNB2, CHRNB4, CHRNE, CHST1, CHST10, CHST11, CHST12, CHST13, CHST14, CHST15,
CHST2, CHST3, CHST4, CHST7, CHST8, CHST9, CHSY1, CHSY3, CHTF18, CHTF8, CHTOP, CHUK, CHURC1, CHURC1-FNTB, CIAO1, CIAO2A, CIAO2B, CIAO3, CIAPIN1, CIART, CIB1, CIB2, CIB4, CIBAR1, CIBAR2,
CIC, CIDEB, CIDEC, CIITA, CILK1, CILP2, CIMAP1A, CIMAP1B, CIMAP1C, CIMAP1D, CIMAP3, CIMIP1, CIMIP2C, CIMIP5, CIMIP6, CINP, CIP2A, CIPC, CIRBP, CIROP, CIROZ, CIRSR, CISD1, CISD2, CISD3,
CISH, CIT, CITED1, CITED2, CITED4, CIZ1, CKAP2, CKAP2L, CKAP4, CKAP5, CKB, CKLF, CKLF-CMTM1, CKMT2, CKS1B, CKS2, CLASP1, CLASP2, CLASRP, CLBA1, CLCA4, CLCC1, CLCF1, CLCN1, CLCN2,
CLCN3, CLCN4, CLCN5, CLCN6, CLCN7, CLCNKA, CLDN1, CLDN11, CLDN12, CLDN14, CLDN16, CLDN19, CLDN2, CLDN23, CLDN3, CLDN4, CLDN5, CLDN6, CLDN7, CLDN8, CLDN9, CLDND1, CLDND2, CLEC11A, CLEC12A,
CLEC14A, CLEC16A, CLEC18C, CLEC19A, CLEC20A, CLEC2A, CLEC2D, CLEC2L, CLEC3B, CLEC4M, CLEC7A, CLEC9A, CLGN, CLHC1, CLIC1, CLIC2, CLIC3, CLIC4, CLIC5, CLIC6, CLINT1, CLIP1, CLIP2, CLIP3, CLIP4,
CLK1, CLK2, CLK3, CLK4, CLMB, CLMN, CLMP, CLN3, CLN5, CLN6, CLN8, CLNK, CLNS1A, CLOCK, CLP1, CLPB, CLPP, CLPS, CLPSL1, CLPSL2, CLPTM1, CLPTM1L, CLPX, CLSPN, CLSTN1,
CLSTN2, CLSTN3, CLTA, CLTB, CLTC, CLTCL1, CLTRN, CLU, CLUH, CLUL1, CLVS1, CLVS2, CLXN, CLYBL, CMAS, CMBL, CMC1, CMC2, CMC4, CMIP, CMKLR1, CMPK1, CMPK2, CMSS1, CMTM1,
CMTM2, CMTM3, CMTM4, CMTM6, CMTM7, CMTM8, CMTR1, CMTR2, CMYA5, CNBD2, CNBP, CNDP1, CNDP2, CNEP1R1, CNFN, CNGA1, CNGA3, CNGA4, CNGB1, CNGB3, CNIH1, CNIH2, CNIH3, CNIH4, CNKSR1,
CNKSR2, CNKSR3, CNN2, CNN3, CNNM1, CNNM2, CNNM3, CNNM4, CNOT1, CNOT10, CNOT11, CNOT12, CNOT2, CNOT3, CNOT4, CNOT6, CNOT6L, CNOT7, CNOT8, CNOT9, CNP, CNPPD1, CNPY1, CNPY2, CNPY3,
CNPY4, CNR1, CNR2, CNRIP1, CNST, CNTD1, CNTFR, CNTLN, CNTN1, CNTN2, CNTN3, CNTN4, CNTN5, CNTNAP1, CNTNAP2, CNTNAP3B, CNTNAP3C, CNTNAP4, CNTNAP5, CNTRL, CNTROB, COA1, COA3, COA4, COA5,
COA6, COA7, COA8, COASY, COBL, COBLL1, COCH, COG1, COG2, COG3, COG4, COG5, COG6, COG7, COG8, COIL, COL11A1, COL11A2, COL12A1, COL13A1, COL14A1, COL15A1, COL16A1, COL17A1, COL18A1,
COL19A1, COL1A1, COL1A2, COL20A1, COL21A1, COL22A1, COL23A1, COL25A1, COL26A1, COL27A1, COL28A1, COL2A1, COL3A1, COL4A1, COL4A2, COL4A3, COL4A4, COL4A5, COL4A6, COL5A1, COL5A2, COL5A3, COL6A1, COL6A2, COL6A3,
COL6A5, COL6A6, COL7A1, COL8A1, COL8A2, COL9A1, COL9A2, COL9A3, COLEC11, COLEC12, COLGALT1, COLGALT2, COLQ, COMMD1, COMMD10, COMMD2, COMMD3, COMMD3-BMI1, COMMD4, COMMD5, COMMD6, COMMD7, COMMD8, COMMD9, COMT,
COMTD1, COP1, COPA, COPB1, COPB2, COPE, COPG1, COPG2, COPRS, COPS2, COPS3, COPS4, COPS5, COPS6, COPS7A, COPS7B, COPS8, COPS9, COPZ1, COPZ2, COQ10A, COQ10B, COQ2, COQ3, COQ4,
COQ5, COQ6, COQ7, COQ8A, COQ8B, COQ9, CORIN, CORO1A, CORO1B, CORO1C, CORO2A, CORO2B, CORO6, CORO7, CORO7-PAM16, COTL1, COX10, COX11, COX14, COX15, COX16, COX17, COX18, COX19, COX20,
COX4I1, COX4I2, COX5A, COX5B, COX6A1, COX6A2, COX6B1, COX6B2, COX6C, COX7A2, COX7A2L, COX7B, COX7B2, COX7C, COX8A, COXFA4, COXFA4L2, COXFA4L3, CP, CPA1, CPA4, CPA5, CPA6, CPAMD8, CPAP,
CPB1, CPD, CPE, CPEB1, CPEB2, CPEB3, CPEB4, CPED1, CPLANE1, CPLANE2, CPLX1, CPLX2, CPLX3, CPM, CPN2, CPNE1, CPNE2, CPNE3, CPNE5, CPNE6, CPNE7, CPNE8, CPNE9, CPOX, CPPED1,
CPQ, CPS1, CPSF1, CPSF2, CPSF3, CPSF4, CPSF4L, CPSF6, CPSF7, CPT1A, CPT1B, CPT1C, CPT2, CPTP, CPVL, CPZ, CR1L, CR2, CRABP1, CRABP2, CRACD, CRACDL, CRACR2A, CRACR2B, CRADD,
CRAMP1, CRAT, CRB1, CRB3, CRBN, CRCP, CREB1, CREB3, CREB3L1, CREB3L2, CREB3L3, CREB3L4, CREB5, CREBBP, CREBL2, CREBRF, CREBZF, CREG1, CREG2, CRELD1, CRELD2, CREM, CRH, CRHR1, CRHR2,
CRIM1, CRIP1, CRIP2, CRIPAK, CRIPT, CRISPLD1, CRISPLD2, CRK, CRKL, CRLF1, CRLF3, CRLS1, CRMP1, CRNKL1, CRNN, CROCC, CROCC2, CROT, CRPPA, CRTAM, CRTAP, CRTC1, CRTC2, CRTC3, CRY1,
CRY2, CRYAB, CRYBG1, CRYBG2, CRYBG3, CRYGN, CRYGS, CRYL1, CRYM, CRYZ, CRYZL1, CS, CSAD, CSAG1, CSDE1, CSE1L, CSF1, CSF1R, CSF2, CSF2RA, CSF3R, CSGALNACT1, CSGALNACT2, CSH2, CSHL1,
CSK, CSKMT, CSMD1, CSMD2, CSMD3, CSNK1A1, CSNK1D, CSNK1E, CSNK1G1, CSNK1G2, CSNK1G3, CSNK2A1, CSNK2A2, CSNK2B, CSPG4, CSPG5, CSPP1, CSRNP1, CSRNP2, CSRNP3, CSRP1, CSRP2, CSRP3, CST11, CST3,
CST5, CST6, CST7, CST9, CSTA, CSTB, CSTF1, CSTF2, CSTF2T, CSTF3, CSTPP1, CT62, CT83, CTAGE1, CTBP1, CTBP2, CTBS, CTC1, CTCF, CTDNEP1, CTDP1, CTDSP1, CTDSP2, CTDSPL, CTDSPL2,
CTF1, CTH, CTHRC1, CTIF, CTNNA1, CTNNA2, CTNNA3, CTNNAL1, CTNNB1, CTNNBIP1, CTNNBL1, CTNND1, CTNND2, CTNS, CTPS1, CTPS2, CTR9, CTRB1, CTRL, CTSA, CTSB, CTSC, CTSD, CTSF, CTSG

Transcription factor: E2F1 (E2F transcription factor 1)
